Organism: Danio rerio
Source: Alliance of Genome Resources disease annotations
Evidence codes: IEA electronic annotation

Associated genes (1):
- glyctk (glycerate kinase): implicated via orthology, IEA based on GLYCTK (Hsa)

Disease: D-glyceric aciduria
An inherited metabolic disorder characterized by impaired serine and fructose metabolism resulting in elevated excretion of D-glyceric acid that has material basis in homozygous or compound heterozygous mutation in the GLYCTK gene on chromosome 3p21.2.
Identifier: DOID:0111626
Synonyms: deficiency of glycerate kinase; D-glycerate kinase deficiency; D-Glyceric Acidemia; D-Glycericacidemia; glycerate kinase deficiency; GLYCTK-RELATED CONDITION
Parent terms: is a autosomal recessive disease; is a carbohydrate metabolic disorder
